Organism: Mus musculus
Source: Enrichr library MGI Mammalian Phenotype Level 4 2024
Set type: genes associated with a phenotype
Resource: http://www.informatics.jax.org/

Genes (42):
Adipor1, Akr1b10, Alms1, Ankrd26, Brs3, Ces1g, Crtc1, Esr1, Fen1, Ffar4, Fgf21, Fgl1, Gdf15, Ghr, Gnas, Gprc6a, Hdc, Hrh1, Htr2c, Il11, Il18, Kdm3a, Lcn2, Lep, Lztfl1,
Ncor2, Nos3, Npffr2, Npy6r, Ntsr1, Otp, Pcsk1, Phf6, Pnpla2, Prdx3, Prl3d1, Pyy, Rai1, Sim1, Snap25, Tbc1d1, Vegfb

Set: Increased White Adipose Tissue Amount MP:0000008
